GATA2 (part 2 of 3)
Homo sapiens, Harmonizome dataset ENCODE Transcription Factor Targets

GATA binding protein 2. This gene encodes a member of the GATA family of zinc-finger transcription factors that are named for the consensus nucleotide sequence they bind in the promoter regions of target genes. The encoded protein plays an essential role in regulating transcription of genes involved in the development and proliferation of hematopoietic and endocrine cell lineages. Alternative splicing results in multiple transcript variants.[provided by RefSeq, Mar 2009] (NCBI Entrez Gene Database, 2624)

Link: http://www.ncbi.nlm.nih.gov/gene/2624
Set type: transcription factor
Association: target gene-transcription factor associations by binding of transcription factor near transcription start site of gene
Measurement: transcription factor DNA-binding by ChIP-seq

Genes, continued:
RUFY1, DYNC2H1, RTL10, SMIM14, PTPN12, GEMIN4, GMPPA, TARBP2, TRIB3, VMA12, KBTBD4, LCA5L, CSRNP3, CA10, TPM4, TTC9, TRIM67, SZRD1, YBX2, ANKRD13A, RAP1B, TM2D1, CIDEB, C6orf132, CNTN4,
B3GNT1, DGKH, RCN1, NAA30, PSMC6, DOK3, IL3RA, CLDN5, SDF2L1, ST7-AS1, FOXO4, SNORD60, TPST1, IDI2, DIABLO, SAYSD1, LOC652276, ZNF18, CDX1, GASK1B, FSCN2, PLA2G12B, PHOSPHO2, ZFP69B, MOSPD3,
RPL15, CIAO2A, ITGB3BP, PTF1A, COQ3, TROAP, NHLRC4, PIWIL4, KCNK9, PRPSAP2, ACVR1B, SNRPA, SERGEF, PKP1, UPRT, MRTFA, TEDC1, UNC80, XRCC5, STAG1, FRK, GNG3, ARHGAP29, CORO7, SMARCAD1,
TOMM70, ALKBH5, WDR13, ZFP14, TNFRSF10D, TEDC2, GUSBP3, CARM1, POMP, NFATC1, GPATCH1, OPTC, PDZK1, MATN2, LTB4R, ACP5, HINT3, PPAT, SPAST, LOC100294362, CASP3, GSTA2, SLC71A1, LOC100130691, TNFRSF18,
EEF1A1, SFI1, NCEH1, ST7L, CLDN11, HDLBP, NUBP2, DEGS1, HOXB6, UBASH3B, H4C1, NIPSNAP3B, SRSF6, COL27A1, REST, CEP68, C5orf24, RPUSD3, RASSF10, RPA3, THOC5, FGF3, CPSF7, TMEM31, PRDX1,
CYP4F8, ARFGAP2, IFNA4, KAT8, SPAG6, RHOT1, CREBRF, GLG1, TSEN15, SPACA4, BCL2L11, AXL, FTH1, CSF2, MIR1208, SERTAD4, OR13A1, HBA1, BASP1, PIK3IP1, SPRR2A, NUP153, EXOC3L4, CLCNKA, CLCN2,
BPTF, SERF1A, RELN, APOC1, CHMP4C, KCNC3, CFLAR-AS1, SNUPN, ZNF524, CASP10, LINC02817, NPC2, SLC35E2B, SLC45A3, MBOAT7, SPRY1, MAP2K4, ANKRD20A2P, COXFA4L2, LMO3, SUSD1, CELA2A, TMEM184A, IQGAP2, KDM6A,
TULP2, WASH2P, SUGCT, TPR, ZFYVE26, YPEL1, CRYBB1, BEST1, MIR3935, H3-3B, ACAA1, MIR2116, ZC4H2, SPATA46, NT5M, THAP5, LRRC15, KCNH3, IGF2R, CRIP2, GCFC2, PLD5, PROSER2, PADI2, H4C11,
BMPR1A, IDS, TIGD3, HECA, SNAR-A12, ZNF595, GGT7, CALCRL, SNORD104, CTAGE9, SIPA1, RAB29, DCAF10, FPGT, CSF2RB, PIPOX, CAPN1, ZNF81, UNC5C, DTWD2, GOLGA6L5P, PFKFB1, SNX32, ZNF512, FAM124A,
IER5L, RPRD2, MED13L, THOC2, XPO6, SRSF3, MTERF3, RPN2, URM1, MIR4522, CDK4, SPOPL, DAB2, RPL13P5, ATP6V0C, SPECC1, PNMT, C8orf44-SGK3, SERPINF1, LOC100506990, HM13, SEC23IP, CLDND1, ZFC3H1, DERL3,
KCNK1, DHRS7, SNAR-A13, STXBP5, ODAD4, NECAB1, ZMYND8, NFIX, PBX1, B4GALT6, H2AC14, SPRING1, KCTD9, FAM138B, KBTBD7, GNAI1, CCNI, RHPN2, TRIM41, CLDN25, ZDHHC11, MIR4322, TRIM22, SNORA71D, OR4F17,
LOC728175, FGFR1OP2, RPS17, TRAM1L1, SNX29, CYTH1, SNX9, LEPROTL1, DNAJC25, ADGRL2, BEND5, KLK15, FPGT-TNNI3K, POM121L1P, TDG, TACO1, ZC3H13, CADM1, ZNG1E, WASHC1, FAM107A, KNL1, DENND4A, NEDD4, TSPAN32,
LOC648044, L3HYPDH, UBXN1, GBP3, DDX51, RFT1, LIMS2, SNORD58C, IPCEF1, CAMK2D, SLC35H1, LENG9, ALOX15B, RIMBP3, AKAP4, MAJIN, IPO9, HAO1, MIR4529, VPS26A, CEP95, MYL4, CTDNEP1, TNPO1, RPL36A-HNRNPH2,
CXXC5, SLFN14, MIR505, ZNF688, SMOC1, CPSF6, SLC33A1, IRF2BP2, FIG4, SFRP2, SMN1, NDUFS7, BDNF-AS, RAB6C, ASAP1-IT1, FANCD2, CRTAP, SLC4A5, TEX14, SLC38A8, HPS1, ID1, SLC49A4, NAT14, IWS1,
ARSJ, POLR3E, MT1M, PRKCE, TMC6, KPNA4, CLN8, PRELID1, PHOX2B, NDUFV3, TBX3, JMJD6, BTBD9, CARS1, KIF3A, ZBED1, RPL31, CNST, DDX19B, RSPH6A, PCNX1, MTO1, ARHGAP45, JCAD, EIF2B5,
ETFDH, HDDC2, SNORA57, DTYMK, SNAR-A3, ASXL3, CATSPER3, NADK, ABO, VPS9D1, RPF1, MPC2, ANGPTL6, RD3, NPHP1, GFOD1, ADGRG2, PPP1R16A, NR2F1, HEATR6, PCDH8, MMAA, BCAS3, MIR377, SUPT5H,
KRAS, GMFB, ZNF787, LNPEP, ANKRD65, WRAP53, THOC3, C2orf78, TOMM20, MIR4435-1, HPRT1, NEDD8, CRLF3, POSTN, ITPR2, MTCH1, RNASEK, ACP7, PXMP4, AZIN1, OR51B4, PLCL1, RPSAP52, PELI1, GRIA4,
PRPF39, ALDOC, OTUD4, CCDC97, FAM229B, SLC43A3, GOLGA6L1, RSPO2, PUM2, TP53TG3B, LOC728613, NFIB, TRAF3IP2-AS1, KDSR, FAM138A, SLC25A40, ZNF280D, SLC35A2, ZBTB40, PACSIN3, NCF1C, KCTD17, MTMR4, PMF1, PMS1,
SIAH3, SNCAIP, ACVR1, TRPM5, DVL1, DUSP7, LOC344967, ODAD3, KRTAP12-2, GNG10, DNAJC12, CTSD, TYK2, GUSBP2, ZNF565, TWIST1, STAC, LSM11, C11orf96, SLEAR, KCNMB4, NDUFA3, COPZ1, LRRC75A, FAM20C,
HJURP, RAB3GAP1, CARD17P, ITGA2, NDUFAF3, HOXC13, WASL, MIR1538, DVL3, SP5, TXN2, POLE3, EDN2, RBM15, IQCH, PARL, ATP5F1B, PHIP, RAB23, NAA35, ZC3H4, PER2, GNAQ, MIMS2, SECISBP2,
UACA, RBPJ, NAGPA, TGFB2, ATP1B1, STMN1, MIR3613, UBE2G1, MAP7, RASA4, TMC8, RALGAPB, ZNG1F, FIS1, OPA3, IGFBP6, MARCO, GPR25, ACTR1A, HGS, MTRNR2L2, ANKRD1, UVRAG, FAAP100, PGRMC2,
LRIT3, RNF182, SLC5A6, PFDN4, DBH, RADIL, LOC653486, LONP2, NIBAN2, COX11, RUNX1T1, SHD, TRIM69, KCNH8, TMA7, ZNF354A, P2RX6, ZNF341, B4GALT4, CIZ1, USP6NL, CEBPE, DENR, SNX13, OR1D2,
PLEKHB2, MTMR9, CD34, KRABD3, JUP, TOB2P1, OR9Q1, MCCC1, ATP11C, TPK1, CGA, NRN1, STING1, SAT1, REX1BD, DNAJB14, CLDND2, REV3L, HYAL4, MAPKAPK2, FAM138C, LOC728084, IFI16, MIR3165, NPHP4,
SLC18A2, RBP1, ZNF804A, SUFU, DAAM1, ANG, EDARADD, SRFBP1, FAM171B, DNMBP-AS1, PMS2P5, BTLA, SLC26A8, COG6, CCT3, SERPINB6, LINC02875, NXT2, XAF1, FAM135A, CCDC182, COPS7A, MAGEE2, LINC02860, DIPK1B,
PTENP1, CXCL8, SELENOT, SHLD2P1, RAD52, SMAD3, LRRC61, COL9A2, CHRNA6, KRT3, ECPAS, ANKRD2, SNORD114-12, KCTD6, PTBP1, EDRF1, MIR4427, FERMT3, DCPH1, ARMCX4, TTC41P, TMCO1, DKK2, ELOA, SMIM3,
MRPL57, MYO3B, SLFN11, CYRIA, CATSPERD, DLG2, KIR3DL2, SNORD114-31, UBTD1, CHLSN, VPS35, SUMF1, TTC19, DNAJB6, METTL2B, TMEM60, KDM4C, PAIP2, HADHB, EML4, RAB33B, LMTK2, FEM1B, PARP2, CCDC12,
MIR4453HG, GARNL3, GFRA3, COASY, HIPK4, BNC2, AP1M1, IL7, RNF112, UBR1, CA6, LYRM1, CEP97, MTRNR2L10, SNCA, SIL1, PLAU, NT5C2, PLEKHM1P1, NAPSA, LMTK3, TSPYL5, PPP1R12A, ERLEC1, NCF1,
PPAN, BGLAP, PRR29, MED11, LINC00189, POU4F1, MIR676, TP53INP1, PSMD9, MYO9B, CCDC57, UBE2G2, NUP188, SNAR-A14, OTOP3, ATP5MC1, VPS16, CAMSAP3, PYCR3, CBFB, HSPA13, KCNK6, SSBP2, R3HCC1L, ADORA1,
NAP1L1, NMNAT3, ARHGDIB, FAT1, MIR4706, SLC38A7, SNAR-D, KLHL7, TDRG1, UBE2QL1, RHOBTB3, ANKRD13C, NNMT, WTAP, ZNF202, CEP55, BOP1, DRG1, NFIC, CRYAB, SEZ6L, IL18, LACTB2, TSPAN33, DUSP1,
GRM3, MED31, PRCP, CHST11, PBRM1, GNRHR, MECOM, KHDC4, FZD1, PCDHAC1, FARP1, JTB, ACTR3B, AQP7, TRAM2, ACTR1B, GNAO1, ITGAV, CHRND, HTR2B, CTSLP2, TCEANC2, PRORP, IFI6, ATF1,
SNORD114-10, SLMAP, RNU6ATAC, SMC5, ZNF443, ACKR1, SPATS2L, H3P6, COG5, LRTM2, TMEM88, LAMTOR1, ARPC2, NRAS, OGDH, PLAC9, PITHD1, MRI1, SEC14L4, MDM4, MAST1, MYPOP, ASB3, SH2D4B, SRP14,
FANCM, LINC00486, TRIM52, MAP4K4, XRCC2, RGL3, THOC7, TMTC3, ARRDC3, SMIM12, ZNF117, ESPNP, PRODH, GPX1, ASPDH, MIR3125, SARAF, KIF16B, ADHFE1, SLC2A13, NEURL1, HSD3B1, MTRNR2L1, FBXW2, MAN1A1,
KLRC2, CD63, GATA6, EMILIN2, PNMA1, TBC1D3B, METTL25B, PAFAH2, CCNJL, DGKD, TAS2R13, U2AF1L4, KRTAP5-5, TMEM168, USP25, METAP1D, SLC38A6, CDKL5, TMEM80, LOC388942, ARPC4-TTLL3, RPS24, BRINP3, AASS, KDM3A,
FANCF, XXYLT1, UTP25, ADM, SH3RF1, TGOLN2, VIPR2, MALT1, HLF, AP2B1, DTD1, MYO1B, TSLIG3C, ZNF681, OSGEPL1, DNM1P41, NEDD8-MDP1, DHFR, IQCF3, ACSL3, DCBLD2, TRIM25, TSNAX-DISC1, RTN4RL2, MCTS1,
SLC12A6, FCHSD2, CD59, CYP2F1, TXNDC15, UGT1A6, NCLN, CCDC51, FAM27C, AP1M2, FABP6, MIR3918, ASXL2, RC3H2, PSTK, PLA2G4F, SPRYD4, FHL2, LGI1, NXPH3, RBM38, NMT2, FBXO33, PLBD2, ZBED3,
HIC2, SHLD2P3, RAB33A, PLCD4, PCNA, TMUB2, SNORD113-1, STOML2, HERC2P7, TAS2R5, MEG8, ARL3, COX7C, SEC24C, VTRNA2-1, CD109, RPS4X, PCBP4, EXOC8, ZNF695, RNF11, MIB2, KLK3, SRP72, CA14,
ARSA, TEAD4, ABI2, ZNF551, EID2, KIAA1191, H2BC5, SMPD2, NUBPL, GTF2IRD2, KCNK4, RB1CC1, SNORD88A, CLN6, ANKRD61, DAB2IP, UNC119B, SCGB1D4, GJD4, TMEM215, UGGT1, S100A10, KLHDC8B, SLC46A2, MIR4461,
BRAF, IRX6, KTN1-AS1, FBXW12, C6orf118, MIR935, TMC5, SCYL3, DNPH1, KCMF1, HLA-A, SCARNA27, CISH, POP1, MIR646HG, BRCA1, IGF2-AS, ACOX2, PLEKHJ1, CLDN16, SEPTIN6, NFE2L2, BANP, BTN3A3, B4GALT5,
TSG101, ARL2, MIR3157, RLN3, TSFM, BOK, LMOD1, SIX5, TMED4, ERLN, NUP50, DDOST, RBAK-RBAKDN, LIN7C, LOC100507557, CAPNS1, ZNF277, HIBCH, DOLK, HMGA2, FBXL4, SLC38A2, DTD2, CNNM3, ZNF136,
CLSTN3, TEX264, ACTN3, NID2, BAG3, TREML2, DPCD, LINC00619, POGLUT1, PA2G4P4, ELOVL3, MIR4258, CDCA3, TIPRL, ZNF180, STAMBPL1, PGBD4, GPR150, NAPEPLD, PJVK, MMP23B, RAB22A, MOB1B, ENO1, KITLG,
PIRT, FBXW7, IL1RAP, QPRT, ZNF8, ABCC2, CARD9, NSFL1C, B4GALNT3, APEH, ARL4D, C14orf39, PCNX4, ANKRD17, NAV3, HEPH, MIR4515, MUL1, ASB16-AS1, FRRS1, PLK3, ESPL1, NENF, SMG7, OR2W3,
SLED1, ST6GALNAC5, COMT, IPO11, FAM3C, ABRACL, HMGB2, CHRNB4, IVNS1ABP, ZNF45, TGFB3, WBP4, DEFB136, FOXA1, CCNG1, SEMA4F, SMCO1, AVL9, NSF, DICER1-AS1, LRRC32, PRMT3, UTP14C, INSR, DUS4L,
TNFSF9, TEKT4P2, CRB3, SFXN5, LYSMD3, MIR3658, ALKBH7, MIR3926-2, ZNF85, YBEY, GNAI3, RAB24, CORO1C, LOC100129917, SPIB, MIR4453, BRI3BP, KLHDC7B, ZNF665, RPL3, CELSR1, SMCHD1, PELO, COLEC11, UIMC1,
MIRLET7BHG, RMDN1, SV2C, ALPI, RSPO1, ZNF846, AIG1, RTL8A, MFAP4, PEX26, CHRNA5, BORCS6, PRSS55, EML5, KIF12, VCPKMT, SPRTN, CFAP36, SENP2, CST3, RNF123, ZNF826P, CTSA, HSD17B7, ZKSCAN8,
YWHAG, CD247, AFTPH, CASP6, NME6, AKAP19, PI15, ZNF614, DAB1, PRTFDC1, EBLN2, SIPA1L3, ZNF843, DBX1, FRZB, STAT6, CCSAP, TIPE1, CRY1, ADAT2, GLO1, TLE6, FAM222B, ZFP91, PTPRU,
VPS11, KRTAP10-10, SOS1, PDZD2, MAP3K3, TINAGL1, IDNK, TBCA, AMMECR1L, C12orf57, ZBTB21, SDC3, ACBD3, CDC25A, MYC, LOC642846, SLC9B2, SPTA1, SERPINE1, KTN1, GALNT18, SLC25A30, ACTA1, KCNRG, ZNF721,
LOC100130301, ERC1, DUSP12, STARD10, BBC3, DNAAF5, SMC3, SSX2IP, SH3TC2, SNORD45A, HCRTR1, SRSF5, CCR4, KIR3DL1, PRDX6, CREB3L3, SEPTIN7P9, IP6K1, TCF12, PXT1, MIR99AHG, NSUN5P2, DYNLT2, DCLRE1A, RALGPS2,
APOBEC3F, TGFB1, RRAGC, TWIST2, SLC43A1, ZNF14, SNORA70G, HAGH, TSHZ1, TMOD3, STT3B, GLA, BPIFA3, C17orf100, TP53, MAP3K6, MFF, ZNF271P, AXIN2, LOC729911, KDM2B, CTAGE6, PCDH18, OR10G9, DNM1L,
RGS3, ZC3H18, SMAD5-AS1, FDX2, LY6G6F, CCNH, PVALEF, POLR3C, ATG16L2, CTAGE15, VSTM5, CISD2, MIR614, NFIL3, SLC4A8, GLIS3, LOC100422737, ASPSCR1, PI4KA, RAD54L2, DNA2, ACTR10, MPPED1, SMN2, TBL1XR1,
HOXC11, NFKBIL1, CCNT2, GLIPR2, GTPBP10, B3GNT8, ANKRD40, EN1, DNAJB12, AADAT, HSPA8, AHNAK2, CPA1, FBL, MIR92A1, IGFLR1, CIDECP1, APOB, PRSS16, LOC646999, CAST, MIR196A1, DUS1L, TMEM183BP, ZC3H10,
IL2, THG1L, UQCRH, MIR495, IGSF6, BCL2L1, AATF, H2BC15, TRHR, FTSJ3, SERHL, PPP3R1, TSLIG3A, MIR181B1, MORC3, SNRPB, CILK1, UBALD2, TTLL11, CXCL2, GCAT, ARL2-SNX15, OAZ2, KRT84, INTS6L,
SELENOS, STK17A, MTNAP1, KLF6, SRGAP2B, OR4F4, GNA15, LZTS2, HOXA11, TMEM187, GCKR, LOC400940, DCTD, RPS6KC1, OR2AE1, PLPP3, DLEU1, SNORD54, MIR4698, RHEBL1, AKAP5, MTNR1A, INHBA, PDE6A, DIS3L,
METTL26, CBLN4, SGCD, TYRO3, SGTB, FMO3, PRG2, AGAP1, HPGD, DRC3, SOHLH2, SULF2, REV1, H3C12, LINC00485, ECHDC1, SPRR2F, PHKB, PTGER4, SLC30A10, CIART, FMNL2, SNAR-A8, SEC31B, ZBED5,
E2F4, SAMD14, STRN3, KIF15, GJA1, DHX35, CBFA2T3, SNORD50B, ANKRD20A4P, NEK2, PON1, HAUS6, ALPK3, DES, OR2T4, MXRA8, DUSP3, ZFP90, MELTF, LARP4, PRSS44P, SIK1, GOLGA6L6, DAP, HES3,
RUMY1, LINC01600, ZBED8, CCDC43, SNORD50A, ACP1, GLDC, PRX, WDR87, FABP5, SLC6A12, APOBEC3G, ADSS2, MIR3202-1, IFT27, TTC21B, U2AF2, SAP30, AKIRIN1, RPL37A, LOC643201, RBBP7, COX5A, USP15, LINC00589,
ZMYM5, LRBA, CNTNAP5, ZNF641, USP22, COQ10B, PRKAR2A, CDIPT, ABHD5, EPS15, CPOX, LAMP5, ABCA12, RSPH4A, THBS1, LOC100287944, LEO1, NUDT13, TASOR, MMP1, PRKRA, LOC286190, PRKCD, ZNF48, KDM5B,
SCAF1, ARNT, LOC440028, OSGIN2, PPP2R5C, AHI1, EIF3C, NFE2L3, ANAPC11, CALB1, TRMT112, SCAF11, CHAF1A, MIR4435-2, PCDHB14, COL1A2, RBBP8NL, GALC, ASCC2, F2, SERPINA5, GSKIP, PAXBP1, MS4A3, GNRHR2,
ZNF107, TMEM212, RBM5, MSH3, KRTAP10-4, REPS1, RPUSD2, SH3BP5, COQ8B, SEMA6A, EP400, STOML1, MIR630, PABIR3, ZNF655, MIR132, CILP2, CYP20A1, AASDHPPT, PKD1L2, LOC729506, TMEM116, FLI1, TRIM10, MIR155,
NSMAF, B3GALT6, CCDC110, SLC60A2, RCCD1, PTDSS1, RNF152, SNORD105, FAM120AOS, NASP, ALDH8A1, SENP5, LINGO4, UBXN10, CENPL, LINC03042, IFT38, LOC646938, REXO1L1P, NOL6, ACP2, PPHLN1, DDX5, WFDC11, CCDC127,
KCNG4, OPA1, SGPP2, SLC6A8, SEMA3C, CFAP263, UBA3, PRR11, KLHL24, CEP76, HLA-DMB, AMOTL1, PARP6, COX6A2, RPL27, SIRT6, BEND3, NOB1, MIR4650-2, UBXN6, MYO9A, MIR550A1, TPI1, FTH1P3, MAP1A,
FER, DNM2, CHN2, BIRC6, TRIM34, MLKL, HDAC8, AMZ2, CAPN6, DIS3, PLPPR4, CASP9, UBE2H, ABCG2, CDKN2B-AS1, MROH7-TTC4, BORCS8-MEF2B, PARP4, THAP1, CHTF8, DBP, PARN, BLOC1S3, CACUL1, CDC42EP3,
SMARCD2, RANBP9, PCGF5, SPDYC, CFAP68, TNS1, GPR132, GABPB2, NACC2, ZNF670, NAGA, ARMC2, ZNF254, UBB, TRIM71, OBSCN, DHRS4, TRAF4, HES2, GPHRA, PTBP3, IMMT, DNAH10, AMDHD1, ZFAND4,
UBFD1, ASPM, RPP25, CAPN10, CCNG2, TTC8, ZNF684, FAM86DP, RIC8B, PIP5K1B, QKI, CNOT8, CAB39L, HDX, KLRG1, SECTM1, PRSS30P, TMEM156, SLC35E2A, TBX2, WDR44, ZC3H12D, MLST8, LRRC24, RBBP6,
DARS2, PDZD7, SLC25A12, GALR2, ARCN1, EPB42, EFNA4, RFC1, CCDC18, PDXDC2P-NPIPB14P, PLEKHD1, RPUSD4, U2AF1, STAB1, CANX, RAB3IL1, ACY3, ARIH2OS, RSPO4, MYMK, CPE, MYO1H, LNPK, ZEB1, KRT80,
OR2C1, APH1A, MIR17HG, ST6GALNAC1, TOR1B, SERINC4, GPBP1, PAM, FAM110A, YBX3, KCND1, SGIP1, AHSA1, RNF121, CCDC107, NCOA3, SNRNP70, BID, C19orf67, BTF3L4, LINC00520, HILPDA, FOXN3, DHX34, CDC42EP2,
MSTO1, SPARC, TPST2, AURKA, NDUFB8, WNT10B, XRCC6, HSPA14, DOCK6, MAPRE2, LINC00324, SANBR, NAA25, TPRG1L, ITGA9, FAM66D, PIGT, LIG3, PATZ1, HMGCL, SLC5A11, ZSCAN22, UBE2F-SCLY, PPP1R14B, PLAAT4,
ZNF382, ASB1, TMEM248, GLRX2, ETV1, FBXO36, SASS6, ARRDC4, PKN2, VPS35L, SYT15, GGT1, BRIP1, RIIAD1, RBBP4, SNAP29, RCHY1, SLX4, MIR1322, ZC3HC1, PPM1D, ADGRF3, MSH4, GUCD1, CARNMT1,
PLXNB3, PHYKPL, DENND5B, SDHAF2, PRKAA2, SLC31A1, RCC1, SFXN1, ATP6V1F, ZDHHC5, FGF23, RNF169, MBOAT2, OSBPL7, CASP4, TCEAL1, FCER1A, MS4A6A, H4C12, CNFN, LOC100505549, CDKL2, POMT1, BROX, MIR3143,
C1QTNF7, SNORD93, CCNYL1, HSPBAP1, CLPSL2, MIR26B, PCMT1, OGA, TOPORS, ME2, MRGBP, HNRNPL, MBOAT4, PPP1R3B, DISC1, FASTK, COX20, RETN, TMEM68, CFAP57, DCTN1, ERVFRD-1, MED10, LEMD2, STARD9,
ERG28, MIR3191, CYP51A1, BCAS2, CGAS, RUMY4, RGS5, PDGFRA, DLGAP3, CSNK1A1, LUC7L3, SFMBT1, ZBTB1, UROS, GGT3P, LANCL2, FRG1BP, C19orf33, NRDC, LINC00309, PKDCC, MAPKAPK5-AS1, ATF6, ATP6V0D1, ADAM9,
BICD2, MCRS1, LINC01011, KPNB1, H3C7, COX17, GTF2IRD2B, FDXR, MINPP1, LOC100507194, KIAA1671, NUTM2D, RNF114, MIR142, SMC4, ATP6V1H, LYPD6B, CIMAP1B, CEP63, SLC10A4, TSPYL3, MAB21L1, HDAC6, SLC4A1, GRN,
SLC1A1, RND2, NFX1, LCTL, HSPH1, TUBB4B, IL11RA, RPL19, VAPB, PTPN20, PRELP, PIGF, MAN1B1, STARD5, TLCD4, GOSR1, ISL1, DLD, LOC100506844, ACAP3, GUCY1A1, RPRD1A, TSPO2, FAM138D, TPP2,
MIR100HG, NME1-NME2, PTMS, EIF5A2, STX6, PIGM, ANKAR, STXBP4, ARL4A, CYP27B1, KIN, PITRM1, ZEB1-AS1, LOC100505666, MIR3189, MMP20, NEGR1, SLC8A1, RNF19B, TBC1D3, CD160, MC1R, TRIM14, CCNC, AUP1,
PPP1R15A, ABHD13, SPMIP6, WDR27, SNRK, LINC00525, ZNF714, BACH2, SVIP, LOC441601, SEMA3A, KRTAP4-4, GMFG, CCL14, ZNF92, PARP14, DEFB132, PABIR1, NOP58, SERTAD3, PRAF2, PPP2R1A, FAH, LURAP1L, CACNB4,
MIR3912, IL18R1, SNORD45C, FBLIM1, NELL2, IL13, TBC1D17, AMIGO2, PRMT7, OGFRL1, DDHD1, HSDL2, KLHDC3, FOXP1, CYP4V2, BUB3, VEGFC, ZBTB2, ZNF205, KCTD15, ANXA4, KLHL20, SLC25A44, ATAD2, KCNJ2,
LRFN3, ARC, ZCCHC14, LOC400620, YDJC, XRRA1, APOBEC3C, MTCH2, ZNF737, RPA2, TRIM15, STK4, CSTPP1, MARK1, VWDE, ZNF292, MIR3198-2, LOC100128288, KIFC3, DDX25, H2AC7, ARMC6, SLC25A4, GEM, FLJ21408,
EMP1, CRISP3, ANGPT1, PDIA6, MFAP3L, HDGFL3, SKA2, JAK2, MRM3, SNORD49B, FOXK2, SCGB2B3P, TMEM247, GAA, PRR34, LRPAP1, ADRA2C, MIR4659B, TIMM22, GSE1, RPS6KL1, SNPH, CENPS, RAPH1, PI4KAP2,
HCFC2, CENPW, FAM149A, DMPK, ZDHHC3, CLPX, MAP2K1, SLC66A3, E2F6, SMAGP, SNAR-C5, GTF2H2, MIR1245B, DHX9, H3-3A, AMZ2P1, H4C4, LOC100506474, FKBP3, SRGAP1, PLA2G7, SCG5, TUBE1, KRTAP10-6, ZNF767P,
PDCD2L, ERP29, PNPO, ZNF521, ITGA3, IQCF5, PAIP2B, TMEM127, ATXN7L2, EVA1C, B9D2, GEMIN8, SLC75A1, PDCD5, PSMG2, CTNNAL1, GPR142, LSM5, PI16, TUBAL3, RSBN1L, SCFD1, SLC6A4, MARVELD1, DYNC2LI1,
PMVK, RIBC2, SPEN, MIR4426, ST7-OT4, LOC613037, APOC3, MED18, ATIC, GLIS3-AS1, BAMBI, SMAD5, EZR, UNC5D, MSMO1, RAD50, TBC1D15, PCDHA9, UPF3B, EARS2, TBC1D22B, LUC7L2, PPT1, DUSP14, FRMD6-AS1,
RAB14, LRP10, C3AR1, GSPT2, ZNF43, TMEM59, SNORA81, HAPLN4, FYN, NUAK2, PPCDC, OPHN1, LOC283731, TPPP3, PLS3, DOK6, CLEC18A, MIR3622A, TMEM191C, SYNRG, CIMIP4, LENEP, SHISA9, PPARGC1A, ODC1,
ZNF428, TMEM214, HTRA2, LOC644838, LINC00685, ADPRH, LRP12, RBM15B, MIR181A1, LOC284080, KIF5B, ZNF799, RRBP1, EIF3B, OBSL1, ACER3, ST6GALNAC4, HIP1, PAGR1, VAT1, ZBTB42, LRRTM1, PPP1R27, WDR19, ARHGEF3,
AMOTL2, NT5E, NCOA4, RASSF4, MAS1, HOXD8, KEL, CLHC1, RPS27A, MEIG1, PNO1, PMS2P1, HOXC10, MIR4492, LDLRAD2, QTRT1, C7orf25, MIR4650-1, ENTREP3, NUDT9, CNNM1, XYLT1, OR2A42, MRM1, HMGA1,
NANOG, NFKBIB, C18orf54, UBQLN2, LYSMD2, MIF4GD, CAGE1, PTX3, LRRC2, TRIM37, SNAR-C1, OLFM3, VAV1, GARIN4, TXLNG, ZNF726, SLC25A26, SFTPC, RNF8, NPIPB3, CNKSR1, POLR1B, BLMH, GNAZ, ROBO2,
GYPB, ZNF830, SLC35E4, KRTCAP3, SLC39A6, SNORD35B, H4C2, MBD3L2, MTFR1, OTOF, UBE2R2, ZBTB5, KCNJ12, AGTPBP1, PCED1A, EYA1, PRKAB2, AP5Z1, LOC100128164, SH2D1A, PARP11, BCRP3, TBC1D8, ALDH3B1, G0S2,
NUP58, KCNMB3, RFX1, TACR3, LRRIQ3, ACP4, TEKTIP1, EEIG2, PPP1R12C, PARG, ZNF141, SH2B3, MTRFR, MORN4, TNFRSF21, TRPC4, ARMC9, RRAGD, C1QBP, ZNF568, IL2RB, AGER, AVIL, PRCC, CDC5L,
PSMB10, ADAMTS1, NDUFB6, ESRP2, TPM1, PTPRF, GSTO1, GDE1, MMP10, HSPA4, PRRC2C, FUNDC2, CSRP1, LYL1, CELSR3, ZDHHC24, LSMEM1, CHML, LMTK1, INPP1, INTS4P1, STPG2, CLCN5, TP53TG3, MDC1,
SORCS3, PTP4A3, FABP4, TMEM161B, CAB39, KLC2, LOC339529, NIPA2, PLIN5, MIR4633, DUSP23, PLEKHA4, PHETA1, CA1, NADSYN1, TSSK3, RHCG, IRX3, MIR4308, TMEM97, COX7A2L, H4C9, H4C14, TAF1B, POLE,
FBXW11, GUCY1B2, ABCF1, RAMP2, DVL2, TTLL7, ARID1B, JAK1, CACNA1F, TICRR, B3GNT5, DEPP1, ATCAY, ANO6, NUSAP1, LPAR5, RNF149, GBP4, RAD23B, KIAA1586, C19orf12, OR51B5, ZSWIM5, FAM76B, SELPLG,
BNIP3L, MIR4519, CLVS2, ZNF629, TCN2, SPRY4, BIRC2, NR2F2, P2RY14, FAM234A, PRR16, KANSL1L, SERPINB12, SIGLEC15, TNKS2, NUCB2, HS1BP3, GFRA2, SERINC5, HERC2, IST1, RHBG, PCDH9, MIR3652, GSTP1,
PUSL1, BIRC3, MIR4462, IL31RA, CD46, HNRNPM, GARRE1, SCYL1, SLC14A1, BMS1, RIMOC1, MFSD11, ZNF93, RBM39, ZNF451, ACAD8, GPT, FAM227B, RABEPK, PITPNA, RAI14, ACTN1, CTDSP1, ZFAND6, SAXO4,
ZNF513, HAO2, PLEC, MED14, TRIM56, ZNF331, PDGFD, ANAPC13, MIRLET7A1, ZNF736, PCYOX1L, OBI1, CNOT4, TOR1AIP1, IFT122, HVCN1, WASHC2A, SKA3, DAAM2, KAT7, CALM2, MIR124-1, TMX4, SLC38A9, SLC39A13,
OR3A2, MIR3180-2, ZC3H15, MC3R, MIR548W, G3BP2, H2BC8, GATA2, S1PR1, CFDP1, GRWD1, WNT10A, EIF2S3, ATP8A1, EFCAB11, LRRN4, LOC729970, DDX60L, TTC9B, MIR4256, GALNT6, LRIF1, NQO2, SLC35B4, EEF2K,
GANAB, PLEKHA8, DKC1, MIR3660, KLHDC9, ZBTB7A, C11orf21, OSTC, SLC30A7, SQSTM1, HMCN1, MYOM3, REEP6, SPG11, PSPH, PGAP3, WDR33, GUCY2EP, LAMA5, CEP250, FAABTP, CX3CR1, UBQLN1, HAPSTR1, CALD1,
LRP3, BUD13, FUT9, TCAF1, PPP1R12B, ATG10, WDR81, ZNF414, PCBP1-AS1, SLC30A9, SLC40A1, F8, GOT1, MIR18A, LTB, UCHL1, LAMP1, ORAI2, BCL7A, SPDYE2B, MAOA, OAF, PCDH17, SDHAP2, SHPRH,
CHD9, CHCHD3, ANKMY2, EMCN, MIR3616, ADGRG6, HHAT, GID4, MRRF, DHX57, MIR423, PHYHIP, TNRC18, STK40, FAM120C, TFDP2, URGCP, MSLNL, TMEM229B, CCDC82, OR1E2, SEMA6D, GNB1, MRPL33, H3C14,
PRPF40A, SPDYE7P, VPS13A, ATAD2B, BCKDHA, PET100, POLR1G, PSMB3, ARV1, OXA1L, PEX10, H2BC13, CDH22, DLX5, SCAPER, GRHL1, CRACD, FMN2, CCDC40, LIN28B, DYSF, CRNDE, MIR2277, WNK4, CSF1R,
LYVE1, IFT46, ZMAT4, TESC, LIF, UFSP1, MIR4766, SLC6A13, NHLH2, PHOX2A, SMURF2, EFCAB9, OTOS, PSAP, SNX29P2, GNG12, GLE1, ILF2, GRM8, GNPNAT1, GLYATL2, DNAJC25-GNG10, S100Z, KCTD12, FAM124B,
LINC01587, SMNDC1, STEAP3, GPRASP2, GAREM1, ZNRD2, TCEAL7, MRO, EPDR1, CPXM1, SGPL1, ACOT1, CEACAM3, SRSF8, CRTC1, IL18RAP, API5, C1orf115, ZBTB26, FOSL2, UCP2, COG1, DAGLA, DNAJB4, MIR4683
